normal transcription during glucose starvation
Schizosaccharomyces pombe, PomBase single-locus phenotype annotations

A cellular process phenotype in which transcription occurs to is normal (i.e. indistinguishable from wild type) in extent, timing, start or termination site, etc. when the cell is subject to glucose starvation. All genes, or a specific subset of genes, may be measured.

Identifier: FYPO:0002883
Synonyms: normal transcription during cellular response to glucose starvation; normal transcription during glucose depletion; normal transcription during glucose deprivation; normal transcription in response to glucose starvation
Parent terms: is a normal transcription

Genes whose perturbation gives this phenotype (4):
- pka1 (cAMP-dependent protein kinase catalytic subunit Pka1): pka1delta (deletion, reporter gene assay) PMID:24155978
- swr1 (Swr1 complex histone chaperone module subunit, SNF2 family ATP-dependent chromatin remodeller Swr1): swr1delta (deletion, transcript expression level) PMID:28674280
- cpc2 (40S ribosomal protein RACK1): cpc2delta (deletion, reporter gene assay) PMID:10805744
- arp8 (Ino80 complex subunit Arp8): arp8delta (deletion, transcript expression level) PMID:28674280
